Organism: Homo sapiens
Source: Enrichr library Enrichr Users Contributed Lists 2020
Set type: gene lists contributed by users
Resource: https://maayanlab.cloud/Enrichr

Genes (839):
AADAC ABCG2 ABHD5 ABI3BP ABRA ACBD4 ACO1 ACOXL ACTA2 ACTL9 ACTRT3 ADAM19 ADAM22 ADAMTS10 ADAMTS7 ADCY3 ADCY7 ADO AFMID AGR3 AHR AIF1 AKAP1 AKAP13 ALDH1L1
ALOX5AP ALX4 ANGPT1 ANKRD55 ANKS1B ANTXR2 ANXA6 ANXA9 AP5B1 APOM AR ARF6 ARHGAP15 ARHGEF9 ARID5B ARNT ASAP2 ASB1 ASIP ATF6 ATG16L1 ATG5 ATG7 ATM ATP8B1
ATP8B4 ATXN2 ATXN2L AUTS2 B3GNT2 BABAM1 BACH2 BANK1 BASP1 BBX BCL2 BCL2L11 BCL9 BCS1L BEND7 BHLHE40 BIRC6 BLK BNC2 BRAP BRCA2 BSN BTBD9 BTD BTNL2
C1QTNF6 CACNB4 CADM1 CAMK2G CAPZB CARD11 CARD14 CARD6 CARD9 CASP7 CASP8 CASZ1 CATSPER2 CBFA2T3 CCDC22 CCDC80 CCL21 CCND1 CD207 CD226 CD247 CD28 CD40 CD40LG CD44
CD6 CD80 CDC5L CDCA7 CDCA7L CDH1 CDH13 CDH7 CDK10 CDKAL1 CDKN2A CDKN2B CDKN2C CENPW CEP70 CERS6 CFL1 CHD6 CHEK1 CHEK2 CHMP1A CHRNA3 CHRNB4 CHST8 CHUK
CIITA CLEC16A CLIC4 CLIC6 CLNK CLPTM1L CMC1 COBL COG6 COL4A6 COPB2 CORO1C COTL1 CPEB4 CPN1 CPVL CR2 CRB1 CRCT1 CREM CRHR1 CRNN CRTC3 CS CSK
CSMD1 CSNK2B CTH CTLA4 CUX1 CXCL12 CXCR2 CYP1B1 CYP24A1 CYP2A13 CYP2A6 CYP2A7 CYTL1 DAG1 DAP DBH DBNDD1 DCAF8 DCLK1 DCT DCUN1D4 DDB2 DDX6 DEF8 DEFB135
DENND1A DENND1B DFFA DGKQ DIP2B DKK2 DLG2 DMRTA1 DMRTA2 DNAJC5B DNASE1L3 DNMT3A DNMT3B DOCK3 DOK6 DUSP22 EBF1 EDA2R EDAR EDN2 EFHC1 EFNB2 EGR2 EHD3 EIF2S2
EIF3E ELAC2 ELMO1 ELOVL5 EMC2 EMX2 EPHA7 EPHB1 ERAP1 ERBB3 ERBB4 ERGIC2 ERI1 ERLIN1 ERN1 ESM1 ESPN ESR1 ETAA1 ETS1 EVX2 EXOSC7 EZH2 FADS1 FADS2
FAM124B FAM53B FANCA FAP FAR2 FARP2 FASLG FBXL19 FBXO45 FCGR2A FCGR3A FCGR3B FCN1 FCN2 FGF5 FGFR2 FIBP FLI1 FLOT1 FNBP1 FNDC3A FOS FOSL2 FOXA2 FOXD2
FOXE1 FOXL2 FOXP1 FOXQ1 FRY FTO FUBP1 FUT2 FUT2BP GABRB1 GAL3ST2 GALNTL6 GATA3 GCKR GFRA1 GHR GLB1 GLIS3 GLYAT GNA12 GNG2 GNPDA1 GORAB GPD2 GPR35
GPR37 GPRC5A GPSM3 GPX6 GRB10 GRHL3 GRIN2A GRM3 GRM4 GRM5 GRM7 GSC GZMB GZMH HACE1 HAP1 HAPLN3 HAS1 HCN1 HDAC4 HDAC7 HDAC9 HDGFL1 HEATR3 HELLS
HEPH HERC2 HINT3 HIPK1 HLA-DMB HLA-DQA1 HLA-DQA2 HLA-DQB1 HLA-DQB2 HLA-DRA HLA-DRB1 HLA-DRB3 HLA-DRB4 HLA-DRB5 HLF HNF1B HNF4A HOPX HOXD3 HS2ST1 HSD11B1 HSPA12A HUNK ICAM5 ICOS
IFIH1 IFNA1 IFNA10 IFNA13 IFNA14 IFNA16 IFNA17 IFNA2 IFNA21 IFNA4 IFNA5 IFNA6 IFNA7 IFNA8 IFNAR1 IFNG IFNGR2 IFNLR1 IFT43 IGFBP3 IKBKE IKZF1 IKZF2 IKZF3 IKZF4
IL10 IL12A IL12B IL12RB2 IL13 IL18R1 IL18RAP IL1R1 IL1R2 IL1RAPL1 IL2 IL21 IL23A IL23R IL27 IL2RA IL31 IL33R IL34 IL36R IL4 IL5 IL6R IL7R ILF3
INS IPPK IRF4 IRF5 IRF7 IRF8 IRGM ITGAL ITGAM ITLN1 ITLN2 JAK2 JAZF1 KANSL1 KAT2A KCNH1 KCNH7 KCNK12 KCNN3 KDM4A KEAP1 KHDRBS3 KIF3A KLF13 KLF14
KLF15 KLF4 KLF8 KLHL25 KLRC4-KLRK1 KLRK1 KPNA3 KRT5 KRT8 KSR1 LAX1 LCE1B LCE1C LCE1E LCE3A LCE3B LCE3C LCE3D LCE3E LCORL LGR4 LINC02210-CRHR1 LPP LRFN2 LRP11
LRRC32 LRRC3C LRRC43 LRRC7 LRRC8D LRRK2 LTBR LURAP1L LY75 LY75-CD302 MAFB MAGI3 MASP2 MAST4 MASTL MC1R ME3 MFGE8 MFHAS1 MFN2 MGMT MICA MICB MKLN1 MSANTD3-TMEFF1
MSI2 MSN MST1 MST1L MTAP MTX1 MTX2 MX1 MX2 MYCN MYH7B MYRF MYT1L NBAS NCF4 NDFIP1 NDUFV2 NEB NEDD4 NEK10 NEK6 NEU1 NF1 NFATC1 NFKB1
NFKBIA NFKBIZ NID1 NKX2-3 NLRP10 NMNAT2 NOD2 NOS2 NOTCH1 NOTCH4 NPAS3 NPEPPS NPFFR1 NR5A2 NRXN3 NTM NUDT15 NYAP2 OCA2 OFCC1 OPHN1 OR2B2 OR2B6 OR2J1 OR2J2
OR2J3 OR5B21 OR6B2 OSMR OSTF1 OSTN OVOL1 P2RX1 PANX1 PARK7 PARP1 PARP12 PARVB PAX1 PAX3 PBX3 PC PCDH15 PCDH9 PDE4A PDE4B PDE4D PDGFA PDS5B PEX14
PFKFB3 PGBD1 PGBD2 PIGU PIP PIRT PKD2L1 PKIG PLA2G6 PLAU PLCE1 PLCL1 PLCL2 PLD5 PLEKHG6 PLIN3 PLXNA2 PLXNC1 PMEL POLI POU2F3 POU5F1 POU5F1B PPARGC1B PPP1R14B
PPP2R2C PPP2R3C PPP3CA PPP4R3B PPP5C PRDM1 PRDM15 PRDM6 PRDM7 PRDM8 PRDM9 PRDX5 PRF1 PRICKLE2 PRKCB PRKCQ PRKRA PRM3 PRPF18 PRR23A PRR23B PRR23C PRR5L PRRX1 PRSS53
PSMA6 PSMG1 PSMG2 PTCHD3 PTEN PTGER4 PTGFR PTHLH PTPN1 PTPN2 PTPN22 PTPRC PTPRN2 PTTG1 PTTG2 PTTG3P PUS10 PXDN PXK QTRT1 R3HCC1L RAB11FIP2 RAD50 RAD51B RAET1E
RAET1G RAET1L RALY RAP1GAP2 RASA2 RASIP1 RAVER1 RBM17 RBM43 RBMX RCC2 REC114 REL RERE REV3L REXO4 RGMB RGS22 RGS6 RHOB RHOU RIC8B RIMS1 RMDN2 RNASET2
RNF111 RNF114 RNF186 ROPN1L RORA RORC RPA3 RPLP1 RPS26 RPS26P11 RPS6KA4 RPS6KB1 RRAGB RSPO2 RTEL1 RTP2 RUNX1 RUNX3 RUSC2 SBK1 SBNO2 SCAF1 SCAPER SCGN SCHIP1
SDC4 SDF4 SDHAF3 SEC16A SELL SENP2 SERAC1 SERPINB5 SERPINB9 SETBP1 SETD1A SH2B3 SIRAL2 SKAP2 SLA SLC12A5 SLC14A2 SLC16A9 SLC1A6 SLC22A2 SLC22A23 SLC24A5 SLC25A48 SLC26A1 SLC26A3
SLC29A3 SLC35B3 SLC36A2 SLC39A11 SLC39A6 SLC45A1 SLC6A15 SLC9A8 SLIT3 SMAD3 SMARCA2 SMARCA4 SMG6 SMOC2 SNAP91 SNRPD3 SNTG2 SOCS1 SOX5 SP140 SP140L SP4 SPAG17 SPATA2 SPATA33
SPI1 SPIRE2 SRBD1 SRC SRD5A2 SSPN ST3GAL1 ST6GAL1 STAM2 STAT1 STAT2 STAT3 STAT4 STK11 STX17 SUCNR1 SUOX SVOPL SYF2 SYT2 SYT4 TACR1 TAGAP TARDBP TBL1XR1
TBX15 TBX5 TCF12 TCF4 TERT TET2 TEX29 TGFA TGM3 THADA THEMIS THNSL2 THRB TICAM1 TLR1 TLR4 TMEFF1 TMEM132C TMEM132D TMEM158 TMEM221 TMEM38B TMEM45A TNFAIP3 TNFRSF11A
TNFRSF14 TNFRSF1A TNFSF11 TNFSF15 TNFSF18 TNFSF4 TNFSF8 TNIP1 TNP2 TNPO3 TNS3 TNXA TNXB TOB2 TP53 TP63 TPCN2 TPRG1 TRAF3IP2 TREH TRIM26 TRIM39 TRIM47 TRIO TRPS1
TSC1 TSPAN14 TSPEAR TTC27 TTC8 TUBA1C TWIST1 TWIST2 TYK2 TYR TYRP1 UBAC2 UBASH3A UBE2E2 UBE2L3 UBE2L5 UBL3 UBLCP1 ULBP1 ULBP2 ULBP3 UNC45B UQCR10 USP49 VARS2
VCAN VSIG4 VSNL1 WARS2 WDFY4 WDPCP WDR89 WNK1 WNT10A WNT3 WWOX XBP1 XDH XIRP2 XRCC4 YDJC ZBTB10 ZC3H11A ZC3H11B ZC3H12C ZC3H7B ZC4H2 ZDHHC23 ZFHX4 ZFYVE1
ZGLP1 ZMIZ1 ZNF184 ZNF322 ZNF365 ZNF423 ZNF462 ZNF518B ZNF623 ZNF831 ZPBP2 ZSCAN12 ZXDA ZXDB

Set: Epidermal DEG
